Relations of Homo sapiens OR14J1 in curated interaction databases, through Pathway Commons

OR14J1 interacts with BST1 (BioGRID) [PMID 33961781]; KCNIP1 (BioGRID) [PMID 33961781]; PRSS21 (BioGRID) [PMID 33961781].